Organism: Schizosaccharomyces pombe
Source: PomBase single-locus phenotype annotations

Genes whose perturbation gives this phenotype (1):
- gcn3: gcn3-N222Y (amino_acid_mutation, Not assayed or wild type, gel electrophoresis) PMID:27023709; gcn3-F253V (amino_acid_mutation, Not assayed or wild type, gel electrophoresis) PMID:27023709; gcn3-V197F (amino_acid_mutation, Not assayed or wild type, gel electrophoresis) PMID:27023709

Phenotype: decreased eukaryotic translation initiation factor 2B complex assembly
A cellular process phenotype observed in the vegetative growth phase of the life cycle in which the occurrence of eukaryotic translation initiation factor 2B complex assembly is decreased.
Identifier: FYPO:0005387
Synonyms: decreased eIF-2B assembly; decreased eIF-2B formation; decreased eif2B assembly; decreased eukaryotic translation initiation factor 2B complex assembly during vegetative growth; reduced eukaryotic translation initiation factor 2B complex assembly
Parent terms: is a abnormal protein-containing complex assembly
